# superficial stratum of r1BM

Organism: Mus musculus
Source: Enrichr library Allen Brain Atlas
Set type: genes expressed above or below the brain average in a brain structure
Resource: http://www.brain-map.org/

Up-regulated or higher (301):
A1bg, Dcc, Acrbp, Adamtsl1, Adh4, Adss1, Agmo, Ahctf1, Aldh16a1, Aldh1a1, Alkbh3, Alox12, Anxa4, Ap2m1, Aqp4, Arid1b, Art5, Ascl2, Atm, Avpr1a, Bcan, Bet1, Bgn, Bmx, Btc,
Btg4, Btk, C11ORF86, C14ORF93, C17ORF98, C1d, C1qtnf6, C21ORF62, C2ORF72, C3ORF67, C4ORF51, Cacybp, Calr3, Ca3, Ccdc127, Cd209b, Cd69, Cdca7, Cdh23, Cdk15, Cdk20, Cfb, Chaf1b, Chrdl1, Chrm5,
Chrna1, Chrna5, Chtf18, Cish, Clca2, Clcc1, Cldn22, Clec12a, Cnga4, Cnn1, Colec12, Cpa5, Crb1, Crebzf, Crip1, Crispld2, Cryba2, CSHL1, Cst11, Cxcl12, Cyb561d2, Daam2, Dab2, Dcstamp, Ddc,
Deptor, Dnlz, Dph2, Dpt, Ears2, Ebf1, Edem1, Egf, Egflam, Egfr, Elf2, Elf4, Elmo1, Emg1, Emilin2, Entpd3, Epcam, Ephb3, Ephx3, Fam8a1, Fbln1, Fcer1g, Fcer2a, Fcgrt, Fgd5,
Fgf3, Fhit, Fign, Flt1, Foxa1, Fzd2, Gabrp, Galm, Gch1, Gfap, Gfra3, Ggn, Ghrhr, Ghrl, Gls, Gnat2, Gpr142, Gpr19, Gpr22, Gpr55, Grn, Gsc2, Gtf3c2, Gys2, Hacd4,
Haus6, Heca, Hgd, Hhat, Hpx, Htr1a, Ifit1, Igf2, Igfbp3, Il13ra2, Il1rn, Il36b, Insl6, Ints8, Iqcj, Irx1, Irx2, Itgam, Itgb3bp, Itgb5, Itih5, Kcnq4, Kif18a, Kif18b, Lad1,
Ldb2, Lep, Lipt1, Lman1l, LOC102723899, Lrp1b, Lrrc18, Lyz1, Mafk, Map7d3, Matn1, Med8, Mfsd2b, Mgp, Mlana, Mns1, Mpped2, Mustn1, Myl9, Myom1, Myom3, Nanog, Nedd9, Nfatc2ip, Ninj2,
Nkain4, Nlrc4, Nme5, Notch4, Noxa1, Nsun3, Nsun4, Nt5c2, Ntf3, Ntrk1, Nup210, Nupr1, Opn1mw, Or1j1, Or4q3, Or52d1, Or52h1, Or6n1, Osgin1, Osr2, P2rx2, Pah, Palld, Pate2, Pax3,
Pax7, Pbx3, Pdcl2, Pde3a, Pgc, Pik3r4, Pitx2, Pkd1l1, Pkd1l2, Plb1, Plch1, Pld2, Pnpla2, Pold2, Pou2af3, Ppp1r3d, Prdm9, Prr5, Psmb3, Psmg3, Ptger4, Rest, Rfx7, Rgn, Ripk4,
Rnase9, Rnf152, Ropn1l, Rsad2, Rtn4ip1, Rtp2, Sardh, Scarb1, Sdc2, Serpina11, Sh2d7, Shroom1, Slc15a3, Slc16a5, Slc17a8, Slc22a13, Slc22a6, Slc24a1, Slc25a13, Slc25a24, Slc25a43, Slc2a4, Slc30a1, Slc33a1, Slc46a2,
Slc67a1, Slc6a1, Slc6a12, Slc6a13, Slc6a3, Slc6a4, Slc7a11, Slfnl1, Slitrk6, Smoc1, Snrpd2, Snx6, Sox5, Spmap2l, Spopl, Sptlc3, St3gal4, Stab1, Stard10, Stk3, Suv39h2, Tacr3, Tbc1d8b, Tex11, Tfpi,
Thtpa, Tm4sf20, Tmem168, Tmem176b, Tmem185b, Tmlhe, Tnip3, Tph2, Trappc5, Tslp, Tssk4, Twist2, Ube2j1, Ugt3a1, Upk1b, Ushbp1, Vim, Vps18, Vtn, Vwf, Wfdc1, Wtip, Wwp2, Ywhaq, Zbp1,
Zkscan17

Down-regulated or lower (300):
Abo, Acox2, Acr, Acss1, Adam21, Adipor1, Ambra1, Angel1, Ankrd26, Ankrd45, Ankrd9, Ap1s2, Ap4s1, Apoh, Arf4, Por, Arpc2, Arpp19, ATP5J2-PTCD1, Atp9a, B9d1, Bcl2l15, Borcs8, Bpifc, Bud23,
C11ORF94, C15ORF27, C15ORF52, C16ORF74, C1ORF111, C2ORF54, C5ORF15, C9ORF114, Ca7, Ccdc12, Ccdc60, Ccdc7a, Ccdc9, Cdc37l1, Cdk8, Cenpk, Cenpw, Cep152, Cfap100, Cfap184, Cndp2, Cntrob, Crebbp, Crkl, Crtc1,
Crygb, Csad, Cse1l, Ctr9, Cwc27, Dars2, Dcaf1, Dctn6, Dcun1d3, Ddhd2, Ddx21, Ddx28, Ddx46, Ddx52, Ddx59, Dgki, Dhx57, Dipk1b, Dnase2b, Drc5, Dscam, Duox1, Dzip1l, Ehd1, Eif1ax,
Eif5b, Entrep2, Evc2, Exoc3l, Eya2, Fabp1, Fbxl14, Fcer1a, Fcrl1, Fgd4, Fgf9, Galk2, Gapdhs, Gcn1, Git1, Gkn2, Glmn, Gna12, Gnb1, Gpbp1l1, Gpr39, Gpr63, Harbi1, Heatr3, Hebp1,
Helz, Hexd, Hhipl1, Hnrnpm, Hpd, Hpgds, Hrh3, Hus1b, Ift20, Ighmbp2, Igsf6, Il18rap, Imp4, Insm1, Irag2, Irak3, Irs2, Iws1, Katnal2, Kcns2, Rbp2, KIAA0586, Sco1, Klk8, Kremen2,
Limk1, Lmtk2, Lpcat2, Lrp12, Lrrtm2, Lyar, Map3k15, Mapk15, Mcl1, Mdga2, Med9, Mettl4, Mlec, Mllt10, Mmd, Mmp13, Mnat1, Mphosph10, Msc, Msrb3, Mtdh, Mtif3, Mtmr3, Mtr, Nat10,
Nat14, Neil2, Nek11, Nek3, Nit1, Nkapl, Nlk, Noc4l, Nol8, Npm2, Npvf, Nt5c, Nudt13, Nup50, Nxt1, Oas3, Odad2, Or52j3, Ormdl2, Pask, Pcdh7, Pck2, Pdcd10, Pdss2, Pebp4,
Pfkfb1, Phip, Phrf1, Piga, Pink1, Piwil2, Pkib, Pkp2, Pnck, Poldip3, Polr2e, Ppdpf, Ppil4, Ppp1r3g, Ppp1r42, Ppp2r2d, Pramel13, Prdm15, Psca, Psmd9, Ptch1, Ptges2, Qtrt1, Rab38, Rab39b,
Rab4b, Rap1gap2, Rasgrf2, Raver2, Rbm41, Rbmx, Rev1, Rev3l, Ripk1, Rnf146, Robo3, Rpia, Rpp25, Rprd2, Rrp9, S100a14, Sap30l, Scamp2, Scube2, Sdhaf2, Sec23ip, Sephs2, SERHL2, Sertad1, Sf3b5,
Shld2, Sirt7, Ska1, Slc12a9, Slc25a14, Gda, Slc25a16, Slc29a4, Slc43a3, Slc45a4, Slc4a1ap, Slco5a1, Sntn, Snupn, Sowahd, Spin4, Spire2, Sra1, Srl, Srsf7, Srsf9, Stac, Stag3, Stil, Stk35, Sytl1,
Tacc3, Tada3, Taf1c, Taf8, Tbc1d22b, Tcp1, Thoc2, Thsd7a, Tmco6, Tmem102, Tmem71, Tnfaip8l2, Tnfrsf13b, Top1mt, Treh, Trim45, Ttll8, Tut4, Twf1, Ube3d, Upk1a, Usp44, Usp47, Vegfc, Vgll3,
Vmo1, Vps45, Vwc2, Wars2, Wdr35, Wwc2, Yju2b, Zbtb33, Zbtb8a, Zfp287, Zfp319, Zfp335, Zfp507, Zfp512b, Zfp553, Zfp775, Zfp92, Zfp93, Zgpat, Zic3, Zmynd10, ZNF236, ZNF646, Sp2
